microRNA set: endosome membrane (GO:0010008)
Species: Mus musculus
Database: miEAA, GO Annotations indirect mature

microRNAs (104):
mmu-miR-27a-3p, mmu-miR-335-3p, mmu-miR-9-5p, mmu-miR-223-3p, mmu-miR-466d-3p, mmu-miR-1195, mmu-miR-380-3p, mmu-miR-344d-3p, mmu-miR-466f-3p, mmu-miR-15a-5p, mmu-miR-1199-5p, mmu-miR-34a-3p, mmu-miR-669m-3p, mmu-miR-875-3p, mmu-miR-484, mmu-miR-466a-3p, mmu-miR-3082-5p, mmu-miR-146a-3p, mmu-let-7b-5p, mmu-miR-19b-3p, mmu-miR-361-5p, mmu-miR-466e-3p, mmu-miR-362-5p, mmu-miR-466a-5p, mmu-miR-669f-3p,
mmu-miR-362-3p, mmu-miR-146b-5p, mmu-miR-451a, mmu-miR-146a-5p, mmu-miR-26a-5p, mmu-miR-466k, mmu-miR-574-5p, mmu-miR-511-3p, mmu-miR-7b-5p, mmu-miR-694, mmu-miR-712-5p, mmu-miR-34a-5p, mmu-miR-128-3p, mmu-miR-297b-3p, mmu-miR-1932, mmu-miR-466n-3p, mmu-miR-1a-3p, mmu-miR-425-5p, mmu-miR-488-3p, mmu-miR-129-5p, mmu-miR-30d-5p, mmu-miR-125b-5p, mmu-miR-344e-3p, mmu-miR-717, mmu-miR-450a-5p,
mmu-miR-466d-5p, mmu-miR-3473d, mmu-miR-34b-5p, mmu-miR-1187, mmu-miR-466l-5p, mmu-miR-433-3p, mmu-miR-27b-3p, mmu-miR-30c-5p, mmu-miR-674-5p, mmu-miR-682, mmu-miR-302c-3p, mmu-miR-34c-5p, mmu-miR-5135, mmu-miR-410-3p, mmu-miR-30a-5p, mmu-miR-17-5p, mmu-miR-142a-5p, mmu-miR-703, mmu-miR-3473c, mmu-miR-466i-5p, mmu-miR-136-5p, mmu-miR-467f, mmu-miR-490-3p, mmu-miR-190a-5p, mmu-miR-1929-5p,
mmu-miR-206-3p, mmu-miR-139-5p, mmu-miR-1198-5p, mmu-miR-30e-5p, mmu-miR-340-5p, mmu-miR-324-3p, mmu-miR-149-5p, mmu-miR-804, mmu-miR-24-3p, mmu-miR-466e-5p, mmu-miR-384-5p, mmu-miR-541-5p, mmu-miR-30b-5p, mmu-miR-466p-5p, mmu-miR-466i-3p, mmu-miR-544-5p, mmu-miR-181a-5p, mmu-miR-3965, mmu-miR-340-3p, mmu-miR-3088-3p, mmu-miR-329-3p, mmu-miR-153-3p, mmu-miR-3097-3p, mmu-miR-5114, mmu-miR-467g,
mmu-miR-363-5p, mmu-miR-3089-5p, mmu-miR-5101, mmu-miR-122-5p
